Organism: Caenorhabditis elegans
Source: WormBase phenotype annotations

Genes whose perturbation gives this phenotype (9):
- ceh-36 (Homeobox protein ceh-36): (allele) WBPaper00032215
- lim-4 (LIM/homeobox protein lim-4): (allele) WBPaper00032215
- gcy-28 (Receptor-type guanylate cyclase gcy-28): (allele) WBPaper00032215
- inx-19 (Innexin-19): (allele) WBPaper00032215
- tax-4 (Cyclic nucleotide-gated channel): (allele) WBPaper00032215
- pkc-1 (Protein kinase C;Protein kinase C-like 1B): (allele) WBPaper00032215
- dgk-1 (Diacylglycerol kinase): (allele) WBPaper00032215
- egl-4 (cGMP-dependent protein kinase;cGMP-dependent protein kinase egl-4): (allele) WBPaper00032215
- nsy-1 (Mitogen-activated protein kinase kinase kinase nsy-1;mitogen-activated protein kinase kinase kinase): (allele) WBPaper00032215

Further genes annotated to more specific terms (14):
ctbp-1, daf-11, daf-12, daf-16, egl-32, odr-1, odr-3, odr-5, odr-6, olrn-1, R13H8.3, R13H8.4, R13H8.5, R13H8.6

Phenotype: butanone chemotaxis variant
Any variation in the directed movement of a worm in response to a specific concentration gradient of butanone. In C. elegans, at specific concentrations, butanone is an attractant.
Identifier: WBPhenotype:0001469
Parent terms: is a AWC odorant chemotaxis variant
Child terms with annotated genes: butanone chemotaxis defective (16)
